GO term: amino acid catabolic process
Species: Danio rerio
Database: Gene Ontology annotations
Description: The chemical reactions and pathways resulting in the breakdown of amino acids, organic acids containing one or more amino substituents.
Identifier: GO:0009063
Synonyms: amino acid breakdown; amino acid catabolism; amino acid degradation; cellular amino acid catabolic process
Parent terms: is a amino acid metabolic process; is a catabolic process
Child terms with annotated genes: L-arginine catabolic process (3); L-asparagine catabolic process (3); L-aspartate catabolic process (1); L-glutamine catabolic process (3); glycine catabolic process (1); L-histidine catabolic process (3); L-phenylalanine catabolic process (3); L-proline catabolic process (4); L-serine catabolic process (1); L-threonine catabolic process (2); L-tryptophan catabolic process (6); L-tyrosine catabolic process (2); branched-chain amino acid catabolic process (4); GABA catabolic process (2); L-cysteine catabolic process (1); L-lysine catabolic process (3); D-amino acid catabolic process (1); L-alanine catabolic process (3)
Aspect: biological process
Evidence codes: IEA electronic annotation

Genes annotated directly (1):
- enosf1 (enolase superfamily member 1): involved in, IEA

Further genes annotated to more specific terms (43):
pipox, abat, haao, gpt2, prodhb, prodha, aass, aldh4a1, amdhd1, gcat, hibch, kynu, nos1, si:dkey-103j14.5, kmo, oat, tat, got2a, glsa, hmgcll1, hal, aldh5a1, ddo, gls2a, sdsl,
glsb, si:ch211-217a12.1, prodh2, asrgl1, hdc, hpda, gpt, si:ch211-198n5.11, arg1, afmid, slc25a44a, cdo1, aldh7a1, gldc, fah, tdo2a, si:ch211-256m1.8, tdo2b
